Beet yellows virus isolate Ukraine: curated Gene Ontology annotations
Source: UniProt-GOA
Evidence codes: IPI physical interaction

identical protein binding (molecular function, GO:0042802)
- ORF8 (RNA silencing suppressor): enables, IPI with UniProtKB:Q08545 PMID:16154094
